Organism: Mus musculus
Source: TFLink, small-scale evidence

Targets (8):
- C1qbp (complement component 1, q subcomponent binding protein): inferred by curator [TRRUST]; PMID 22982415, 29087512
- Fgf10 (fibroblast growth factor 10): inferred by curator [TRRUST]; PMID 29087512, 23093675, 15175244
- Fgf8 (fibroblast growth factor 8): inferred by curator [TRRUST]; PMID 20214979, 29087512
- Flt4 (FMS-like tyrosine kinase 4): inferred by curator [TRRUST]; PMID 29087512, 23945394
- Mef2c (myocyte enhancer factor 2C): inferred by curator [TRRUST]; PMID 29087512, 22367967
- Pitx2 (paired-like homeodomain transcription factor 2): inferred by curator [TRRUST]; PMID 16556915, 20816801, 29087512
- Ripply3 (ripply transcriptional repressor 3): inferred by curator [TRRUST]; PMID 29087512, 21177346
- Ywhae (tyrosine 3-monooxygenase/tryptophan 5-monooxygenase activation protein, epsilon polypeptide): inferred by curator [TRRUST]; PMID 22982415, 29087512

Transcription factor: Tbx1 (T-box 1)
